Organism: Homo sapiens
Source: ChEA3 tissue library, upper GI
Content: genes co-expressed with the factor in samples of this tissue

Co-expressed genes (300):
CTD-2006C1.13, NOTCH2P1, SIRPB2, MDC1, ABHD15, UNC93B6, BLTP3B, RP1-97D16.1, ABCA10, KYAT1, TMEM63A, GUCY2F, ST13P5, CRYGD, THSD7B, PCDHB8, AC060834.2, FAM120C, LOXHD1, MTA1, USP40, ACTN3, TUBG1P, GAPDHP2, CFH,
FMNL3, RP11-136C24.3, SERPINA5, ABHD5, RP11-295K3.1, TPT1P1, STX2, PPP1R12C, RPS15AP1, GUCA1B, MARCHF5, OR8B1P, FSIP1, RP11-344P13.3, ANO2, P2RY12, NPM1P46, NRF1, HNRNPA3P9, RFNG, PARP4P2, LGMNP1, CYP2D8P, ANKRD31, MPRIPP1,
GRM2, SPATA31F1, OR13D1, RAP2CP1, MS4A15, NUS1P3, NOP56P3, GJD3, ACTN4P1, DCDC2B, RP11-173E2.1, TGDS, FSHR, UBALD2, AC104131.1, DLGAP3, RAC1P1, NRGN, FFAR1, RHOQP3, RP11-416H1.1, HMGB3P20, RP11-446P9.1, BBS12, RPS13P2,
ENPP7P8, HMGB1P24, SMIM45, MAN2B1, RCC2P4, PLIN1, EFR3A, NKX6-1, PNCK, CLYBL, FPR3, ZNF574, RP11-165H4.2, RP11-814E24.1, CCDC60, UBN2, FAM120A2P, PPP1R16B, FAM3D, MBL1P, RSPO1, HMGN2P3, FOXI2, TSPAN11, CAPN9,
NHS, VIT, PAX4, SNX19, RPL12P2, RP5-1107A17.2, RPL12P1, UBA6, HNRNPLP2, TOMM70, ADAM18, MED13, RP11-488L18.4, RP11-805F19.4, KCNH7, NKX2-1, RPS2P6, PPFIA1, EN2, PPP5C, AP000563.2, SLC6A17, PIGN, MUS81, WDFY3,
RP11-295B17.6, PLXND1, PITPNM1, INSYN2A, MORC2, SMAGP, AC013470.6, TMEM63C, DOCK1, RP11-71H17.1, RPL23AP18, EEF1A1P38, EEPD1, RPL7AP14, BBS9, SPOPL, RNF103-CHMP3, GBA1, DRC11, RP11-566K19.8, BORCS7-ASMT, RP11-240B13.2, LGI3, MRGPRX1, CYB5R1,
SUMO1P1, TRAK2, HDAC8, MRGPRX2, MEMO1P3, AC090498.1, INVS, PCSK4, RP11-307P22.1, PCDHGA7, PUDP, UGT2B10, SRPRA, SGO1P2, MYH1, MMP21, TRIM26, RP11-212P7.1, ADGRG6, CEP192, IL31RA, SPSB1, HOOK1, CLEC2L, CTD-2545G14.7,
F2RL2, SLC36A1, DOCK6, ZSCAN5A, TNXA, ASCC3, HAUS6P1, RP11-550C4.4, NPIPB5, RP11-101E3.5, CYSLTR2, EVA1C, GGA2, F8A2, RP11-90D4.4, ZMYM3, NYAP1, MFSD6L, FOXO3B, RP11-255M6.1, PKN2, RP11-96C23.11, ATOSB, TBC1D9B, NPM1P8,
HTATSF1, ABHD6, NT5C2, RPS4XP14, NR2C2, ZNF322, ITGBL1, KBTBD4, SCGB1A1, MAP3K5, RASA1, TEAD4, UGDH, PRKXP1, PAQR9, RP11-665C16.9, RP11-415K20.1, CD5, TSHZ1, NIPBL, SPACA3, RP11-12M9.3, GGH, PPP1R11, DLAT,
PNKDP1, CTNND1, PDCL3P6, SINHCAF, SUSD6, ZFYVE9, H2BC3, AC255361.1, PTGFRN, APBB1IP, FAM171A1, RP11-10D7.5, ACSL4, TMA7, ATP11B, PPIAL4G, USP54, ATM, PKP4, HTR7P1, AC004985.12, PHKA2, FOXD3, DTX1, ZNF705A,
NANOGNBP3, DCAF8, IFT172, MARF1, AC010733.5, SPATA33, FAM120A, STAG1, TM9SF3, GPR137, CAB39L, THAP12, RORA, HOXB13, RP11-435F17.1, C2CD2, PTGIS, QARS, KRTAP4-1, FICD, CWC25, KBTBD2, BCL9L, TRAM1, CASP4,
DDX41, MIB2, B3GNT3, KRT18P36, OTUD4, RPL5P27, DHX32, CPD, PTPRS, STAC3, AKIRIN2, OR8S1, CEP164P1, NOD1, EIF5B, NPNT, RGPD6, CTD-2561J22.3, STRBP, LMBRD2, CERS2, VAMP4, GBA1LP, HLA-K, PHYHIPL

Transcription factor: ZNF700 (zinc finger protein 700)
